# metanephric nephron tubule formation (GO:0072289)

Organism: Rattus norvegicus
Source: miEAA, GO Annotations indirect mature

microRNAs (1):
- rno-miR-101a-3p
